Organism: Homo sapiens
Source: Alliance of Genome Resources disease annotations
Evidence codes: IAGP association of genotype and phenotype

Associated genes (1):
- SIGMAR1 (sigma receptor chaperone 1): implicated, IAGP

Disease: autosomal recessive distal hereditary motor neuronopathy 2
A spinal muscular atrophy characterized by autosomal recessive inheritance of distal muscle weakness and muscle wasting primarily affecting the upper and lower limbswith onset typically in the first decade of life that has material basis in homozygous mutation in the SIGMAR1 gene on chromosome 9p13.
Identifier: DOID:0111065
Synonyms: autosomal recessive distal spinal muscular atrophy 2; dHMNJ; distal hereditary motor neuronopathy, Jerash type; distal hereditary motor neuropathy, autosomal recessive 2; distal hereditary motor neuropathy, Jerash type; distal motor neuropathy, Jerash type
Parent terms: is a autosomal recessive distal hereditary motor neuronopathy
